Organism: Macaca mulatta
Source: Gene Ontology annotations
Aspect: biological process
Evidence codes: IEA electronic annotation

Genes annotated directly (2):
- PPIF (peptidylprolyl isomerase F): involved in, IEA
- SPG7 (SPG7 matrix AAA peptidase subunit, paraplegin): involved in, IEA

Further genes annotated to more specific terms (6):
- RHOT1 (ras homolog family member T1)
- VDAC2 (voltage dependent anion channel 2)
- GNB1L (G protein subunit beta 1 like)
- STPG1 (sperm tail PG-rich repeat containing 1)
- RHOT2 (ras homolog family member T2)
- ATF2 (activating transcription factor 2)

GO term: mitochondrial outer membrane permeabilization involved in programmed cell death
The process by which the mitochondrial outer membrane becomes permeable to the passing of proteins and other molecules from the intermembrane space to the cytosol as part of a programmed cell death process.
Identifier: GO:1902686
Synonyms: mitochondrial outer membrane permeabilization during programmed cell death; mitochondrion outer membrane permeabilization involved in programmed cell death; positive regulation of mitochondrial membrane permeability involved in PCD; positive regulation of mitochondrial membrane permeability involved in programmed cell death; positive regulation of transport across mitochondrial membrane involved in PCD; positive regulation of transport across mitochondrial membrane involved in programmed cell death
Parent terms: is a positive regulation of mitochondrial membrane permeability; part of programmed cell death
Child terms with annotated genes: positive regulation of mitochondrial membrane permeability involved in apoptotic process (6)
